Organism: Homo sapiens
Source: Human Reference Atlas ASCT+B tables
Organ: kidney
References: PMID:31249312, PMCID:PMC6597610; https://doi.org/10.1038/s41467-019-10861-2; https://doi.org/10.1038/s41586-020-2941-1; https://doi.org/10.1172/jci.insight.133267

Gene markers (7):
GZMA CD96 NKG7 CD3G RUNX3 CD247 GNLY

Cell type: Natural Killer T Cell, kidney
Located in: Interstitium
